Pathway: BIOCARTA_ACETAMINOPHEN_PATHWAY
Species: Rattus norvegicus
Database: MSigDB C2, Enrichment Map gene sets
Note: members projected from human orthologs

Genes (5):
Cyp1a2 Ptgs2 Nr1i3 Ptgs1 Cyp2e1
